Organism: Sus scrofa
Source: Gene Ontology annotations
Aspect: molecular function
Evidence codes: EXP inferred from experiment; IBA biological aspect of ancestor; IEA electronic annotation; ISS sequence or structural similarity

Genes annotated directly (1):
- LCAT (lecithin-cholesterol acyltransferase): enables, EXP PMID:8820107; IEA; IBA; ISS

GO term: phosphatidylcholine-sterol O-acyltransferase activity
Catalysis of the reaction: phosphatidylcholine + a sterol = a sterol ester + 1-acylglycerophosphocholine.
Identifier: GO:0004607
Parent terms: is a acyltransferase activity, transferring groups other than amino-acyl groups
